lipase activity
Dictyostelium discoideum, Gene Ontology annotations

Catalysis of the hydrolysis of a lipid.

Identifier: GO:0016298
Parent terms: is a hydrolase activity, acting on ester bonds
Child terms with annotated genes: sterol ester esterase activity (2); triacylglycerol lipase activity (3); monoacylglycerol lipase activity (1); phospholipase activity (38)
Aspect: molecular function
Evidence codes: IBA biological aspect of ancestor; IEA electronic annotation

Genes annotated directly (1):
- DDB_G0286581 (hypothetical protein): enables, IEA

Genes annotated directly: enables, IBA (14):
DDB_G0268740 DDB_G0268964 DDB_G0268966 DDB_G0269086 DDB_G0272845 DDB_G0273219 DDB_G0273703 DDB_G0275671 DDB_G0276083 DDB_G0276087 DDB_G0278621 DDB_G0278869 DDB_G0289839 DDB_G0291354

Further genes annotated to more specific terms (43):
DDB_G0283551, plbB, DDB_G0292110, DDB_G0276935, plbD, pldB, DDB_G0269584, DDB_G0283595, pldC, pldG, sgmB, DDB_G0277723, DDB_G0284155, plbC, pldY, DDB_G0292340, DDB_G0293534, plaA, DDB_G0290225, sgmC, sgmD, dgat1, plbA, DDB_G0292858, plbF,
DDB_G0271270, DDB_G0292774, DDB_G0270566, abhd, DDB_G0268346, DDB_G0289259, DDB_G0281695, DDB_G0272682, plbG, DDB_G0288017, pldZ, pldA, DDB_G0291694, plc, DDB_G0283553, sgmA, plbE, DDB_G0293392
